Organism: Gallus gallus
Source: miRDB v6.0
Method: targets predicted by MirTarget, scored from 50 to 100; a score above 80 is most likely real

Predicted targets, score 80 to 90 (93):
ADAMTS17 GPHRB PDE6C NADK ZCCHC17 KLHL20 ESCO1 VEZF1 LRP1B SCT FBLN5 PLS1 ADAMTS6 PNPLA3 ZBTB18 SEL1L KLHL4 ATP2B1 PTPRK VAMP1 JCAD CH25H SOCS6 ARHGAP5 COPS8
ABHD17B LEFTY1 PREP ANK3 FNBP1L ABI1 PSTPIP1 EXOC6 CNOT8 NDUFAF1 GAB1 DIRAS2 WDR60 CSMD3 TMCC3 WWC3 OXSR1 CLASP2 KIF20A CDH18 AUH KBTBD11 GPBP1 TNFSF13B IMPAD1
VWA8 KIF2A BRF2 NFATC2 NCOA2 TPM1 CIAO2B GUCY1A2 HAUS3 CSNK1A1 CBP8L1 RADIL GPR65 PHYHIPL CXCL12 LDHD CEMIP2 SVIL LOC107055197 TBC1D2B THOC2 PSMC3 BICD1 SLC28A3 P2RY8
LRRC3B ADAMTS5 MON2 TET2 NAB1 RGS13 CMC1 ARIH1 ADAM23 FIRRM CCDC91 SUMO1 MAN1A1 NFIB MOB4 DDX60 GPNMB KPNA1

Predicted targets, score 90 to 100 (39):
COX7A2L, SRP54, COL24A1, HAPLN1, LEPROT, UBE2H, MED6, CSMD1, MMRN1, EPB41L3, NFASC, STAG2, FUT9, MARK3, CCDC18, MCTP2, GET4, ARHGAP15, BEND4, WASF3, THUMPD1, LHX9, MKI67, FBN2, RORA,
REL, PAPD5, BPTF, AHCTF1, ADAMTS19, UBE2D2, SHISA9, SLC16A3, ZSWIM6, GABRA3, USP54, PCDH9, WIF1, BRIX1

Transcript models since retired from RefSeq, score 80 or more (98):
- XM_003641852
- XM_004938065
- XM_004940831
- XM_004949251
- XM_004951023
- XM_015274146
- XM_015276224
- XM_015276601
- XM_015276838
- XM_015276839
- XM_015276840
- XM_015276841
- XM_015276842
- XM_015276843
- XM_015276844
- XM_015276845
- XM_015276955
- XM_015277029
- XM_015277127
- XM_015277586
- XM_015278173
- XM_015278174
- XM_015278175
- XM_015278176
- XM_015278177
- XM_015278178
- XM_015278179
- XM_015278535
- XM_015278625
- XM_015278887
- XM_015278888
- XM_015278889
- XM_015280077
- XM_015280079
- XM_015280081
- XM_015280082
- XM_015280341
- XM_015280344
- XM_015280597
- XM_015280774
- XM_015280783
- XM_015282565
- XM_015282570
- XM_015282582
- XM_015283288
- XM_015283736
- XM_015283863
- XM_015284052
- XM_015284057
- XM_015284453
- XM_015284454
- XM_015284456
- XM_015284524
- XM_015284630
- XM_015285391
- XM_015287728
- XM_015288066
- XM_015288072
- XM_015288348
- XM_015288349
- XM_015289171
- XM_015290252
- XM_015290637
- XM_015290688
- XM_015290834
- XM_015290835
- XM_015290836
- XM_015291028
- XM_015291897
- XM_015292263
- XM_015292264
- XM_015292472
- XM_015293770
- XM_015296879
- XM_015297528
- XM_015297529
- XM_015297530
- XM_015298004
- XM_015298904
- XM_015298905
- XM_015298907
- XM_015298908
- XM_015298909
- XM_015298910
- XM_015298911
- XM_015298912
- XM_015299187
- XM_015299189
- XM_015299191
- XM_015299195
- XM_015299196
- XM_015299204
- XM_015300025
- XM_413733
- XM_417236
- XM_423016
- XM_426509
- XM_429188

microRNA: gga-miR-1597-5p
